Organism: Arabidopsis thaliana
Source: Gene Ontology annotations
Aspect: biological process
Evidence codes: IMP mutant phenotype

Genes annotated directly (2):
- NIK1 (NSP-interacting kinase 1): involved in, IMP PMID:19112492
- SAC52 (Ribosomal protein L16p/L10e family protein): involved in, IMP PMID:19112492

GO term: antiviral innate immune response
A defense response against viruses mediated through an innate immune response. An innate immune response is mediated by germline encoded components that directly recognize components of potential pathogens.
Identifier: GO:0140374
Parent terms: is a innate immune response; is a defense response to virus
